Organism: Mus musculus
Source: Alliance of Genome Resources curated wild-type expression
Aspect: anatomical structure

Genes expressed here (1):
- Lilrb4a (leukocyte immunoglobulin-like receptor, subfamily B, member 4A): (TS28, RNA in situ)

Structure: resident macrophage of the outer medulla
Identifier: EMAPA:31389
Parent terms: part of outer medullary interstitium
